Organism: Homo sapiens
Source: Probes & Drugs

Targets (5):
- PTGS2 (prostaglandin-endoperoxide synthase 2): biochemical pActivity 6.6
- CYP1A1 (cytochrome P450 family 1 subfamily A member 1): biochemical pActivity 6.9
- CYP1B1 (cytochrome P450 family 1 subfamily B member 1): biochemical pActivity 6.05
- ALOX5 (arachidonate 5-lipoxygenase): biochemical pActivity 5.4
- TTR (transthyretin): biochemical pActivity 5.62

Compound: Pinostilbene
